Organism: Homo sapiens
Source: Enrichr library Rummagene transcription factors
Set type: gene sets mined from supplementary tables of open-access papers
Resource: https://rummagene.com/

Genes (985):
ABCA1, ABCA12, ABHD2, ABI2, ABL2, ABLIM1, ACAA2, ACAP2, ACKR3, ACOXL, ACP3, ACSL4, ACTR2, ADCY1, ADGRG6, ADGRV1, ADM, ADNP, ADNP2, ADPRHL1, ADRA2A, AFAP1L2, AFF3, AFF4, AGO1,
AHCTF1, AHNAK, AKAP11, ALG11, ALG9, ALMS1, AMHR2, AMMECR1, AMPD3, ANKFY1, ANKIB1, ANKRD12, ANLN, ANPEP, AP3D1, AP4M1, APC, APOBEC3B, APOBEC3D, APOBEC3F, APOBEC3G, APOBEC3H, APOLD1, APP, APPL1,
AQR, ARB2A, ARFGEF3, ARG1, ARHGAP1, ARHGAP28, ARHGAP5, ARHGEF12, ARHGEF2, ARHGEF38, ARID2, ARID4B, ARL5A, ARL5B, ARL6IP6, ARPP19, ARRDC3, ASAP2, ASH1L, ASPM, ASXL2, ATF2, ATF7IP, ATL2, ATL3,
ATM, ATP11A, ATP1B1, ATP2A2, ATP2A3, ATP2B4, ATP8B2, ATRX, ATXN1, BACH1, BAZ2A, BBX, BCL9, BCLAF1, BCOR, BDP1, BIRC5, BIRC6, BLTP2, BLTP3A, BMP6, BMPR2, BOD1L1, BPTF, BRCA1,
BRCA2, BRD3, BRD4, BRSK1, BRWD1, BSN, BUB1, BUB1B, C2CD3, CABIN1, CACNA1H, CALR, CAMKK2, CAMSAP1, CANX, CAPZA2, CASP2, CBFB, CBL, CBLL1, CBLL2, CBX5, CCDC91, CCNB1, CCNB2,
CCNG2, CCNI, CCNT1, CCSAP, CD164, CD24, CDC14B, CDC14C, CDC20, CDC73, CDCA3, CDCA5, CDCA8, CDK12, CDK5RAP2, CDKN3, CELSR2, CENPE, CENPF, CENPM, CEP295, CEP55, CEP68, CERK, CFAP251,
CFAP263, CGGBP1, CHD1, CHD3, CHD6, CHML, CHRD, CHRNA5, CILK1, CIP2A, CIT, CKAP2L, CLASP1, CLCN4, CLDN12, CLDN8, CLOCK, CMTM4, CNGB3, CNKSR3, CNOT1, CNOT6, CNOT6L, COL4A2, CPD,
CPNE3, CPT1A, CREB1, CREB3L2, CREBL2, CRISPLD2, CRMP1, CSF3R, CSNK1A1, CSNK1G1, CSNK1G3, CTDSPL, CTSK, CTTNBP2NL, CXADR, CYB561A3, CYFIP2, CYP4V2, CYTH4, DAG1, DCAF7, DCDC2, DCK, DCP1A, DDX21,
DDX6, DENND1A, DENND1B, DEPDC1B, DGKH, DHX29, DHX40, DIAPH3, DIDO1, DIP2B, DLG3, DLGAP5, DMXL2, DNAH5, DNAH8, DNAJC13, DNAJC3, DNALI1, DNMT3A, DOK6, DPY19L4, DPYSL2, DPYSL5, DRC7, DSE,
DSP, DYNC1H1, DYRK1A, DYRK3, ECE1, ECT2, EDEM3, EEF2, EFNB2, EHHADH, EIF2S3, EIF2S3B, EIF4E, EIF4EBP2, EMB, EML5, EMSY, ENAH, ENO1, ENPP3, EP300, EPHA3, EPHB4, ERC1, ERCC6L,
ESCO2, ESPL1, ETNK1, EVC, EWSR1, EXOC5, EXPH5, FAM13A, FAM20B, FANCD2, FANCI, FARP1, FBLN2, FBXL18, FBXO21, FBXO30, FEM1C, FGB, FGD6, FGF13, FGR, FKBP9, FKTN, FLVCR1, FOXJ3,
FOXK1, FOXM1, FOXO3, FOXP1, FRS2, FRY, FSD1L, FZD3, G0S2, G2E3, GAB1, GAB2, GAB4, GABRB3, GALNT7, GASK1B, GATAD2B, GCN1, GCNT1, GDF11, GDI2, GFPT1, GFRAL, GINS4, GLG1,
GLP1R, GLYATL3, GMCL1, GMCL2, GNAQ, GNG3, GNG4, GNL3L, GNPNAT1, GOLGB1, GOLM1, GOLPH3L, GPAM, GPBP1L1, GPR160, GPSM2, GSE1, GTF3C1, GTF3C4, GTPBP10, GTSE1, GULP1, H2AZ2, HCFC1, HEATR1,
HEATR5B, HECTD2, HECTD4, HELZ, HERC2, HES2, HGD, HIPK1, HIPK2, HIVEP1, HIVEP2, HJURP, HLTF, HMBOX1, HMGXB4, HMMR, HNRNPA1, HNRNPA1L2, HNRNPA1L3, HNRNPUL1, HOOK3, HS2ST1, HSD17B12, HSP90B1, HSP90B2P,
HSPA2, HSPA4, HSPH1, HTT, HUWE1, HYOU1, IDE, IFT172, IFT22, IGF2BP3, IGF2R, IL1RAPL1, INCENP, INO80D, INTS6, IPMK, IQGAP3, IREB2, IRF2BP2, ITGAV, ITGB2, ITGB4, JAG1, JMJD1C, KANSL1,
KCNAB1, KCND3, KCNJ3, KCNQ5, KCTD16, KDM5A, KDM5B, KHDRBS1, KIAA1549, KIDINS220, KIF11, KIF14, KIF18B, KIF1B, KIF20A, KIF21A, KIF23, KIF24, KIF27, KIF2C, KIF3B, KIF3C, KIF4A, KIF4B, KIF5B,
KIFC1, KLF5, KLHL3, KMT2A, KMT2E, KMT5B, KNL1, KPNA2, KPNA4, KPNB1, KSR2, LASP1, LATS1, LCLAT1, LCN15, LCOR, LCORL, LETM1, LFNG, LHX2, LHX9, LIMD1, LIMS1, LIN7C, LMAN1,
LMNB1, LNPEP, LPAR3, LPCAT2, LPGAT1, LPP, LRIG3, LRP1, LRP6, LRRC49, LRRFIP1, LRRTM3, LTBP2, LTN1, LUZP1, LUZP2, MACF1, MAGI3, MAN1A1, MAN1A2, MANF, MAP1B, MAP2K6, MAP3K2, MAP4K4,
MAP9, MARF1, MARVELD2, MAST3, MBD5, MBTD1, MCCC2, MCM10, MDC1, MDM4, MED1, MED12, MED13, MED13L, MEGF8, MEGF9, MELK, MET, MEX3A, MGA, MIB1, MICAL2, MIER1, MIGA1, MIPEP,
MKI67, MMD, MMP10, MMS22L, MPV17L, MRPS27, MSI1, MSL2, MTFR1, MTHFD2, MTMR2, MXRA7, MYBL2, MYCBP2, MYNN, MYO10, N4BP2, NAA30, NAA50, NAP1L1, NAV1, NBEAL1, NCAM2, NCAPD2, NCAPG,
NCAPG2, NCAPH, NCOA1, NCOA6, NDRG1, NEB, NEDD4L, NEIL3, NEK2, NF1, NFAT5, NFIA, NFXL1, NIN, NIPBL, NME5, NME7, NMNAT2, NMU, NONO, NOTCH2, NR2C2, NR4A2, NRARP, NRGN,
NRIP1, NRP1, NSD1, NSD2, NSD3, NUBPL, NUDT12, NUF2, NUP155, NUP50, NUSAP1, NXPH4, OCLN, ONECUT2, OR51E1, OR51E2, OSBPL8, OSR2, PABPC1, PABPC3, PANK3, PAPOLA, PARD6G, PARP1, PBK,
PBRM1, PBX1, PCBP2, PCGF3, PCLAF, PCM1, PDE3B, PDE4D, PDK3, PDSS2, PDZRN3, PEG3, PHC3, PHF12, PHF20, PHF3, PHIP, PHTF2, PITPNC1, PKDREJ, PKIB, PKNOX2, PLA2G12A, PLEKHG2, PLEKHH1,
PLEKHM3, PLK1, PLK2, POGK, POLK, POLQ, POLR1A, POMK, POU2F1, PPIP5K2, PPP1CB, PPP1R10, PPP6C, PRC1, PRDM15, PRKAA1, PRKAA2, PRKDC, PRPF40A, PRPF8, PRR14L, PRRC1, PRRC2A, PRRC2B, PRSS1,
PRSS2, PRSS3, PRSS3P2, PRSS54, PRUNE2, PSME4, PSRC1, PTAR1, PTGER3, PTMS, PTPN14, PTPN4, PTPRS, PTTG1, PTTG2, PTTG3P, PUM1, PUM2, PURA, PURB, PXDN, RAB19, RAB21, RAB27B, RAB3B,
RABEP1, RACGAP1, RAD21, RAD23B, RAD54L2, RANBP2, RAP2A, RBM12B, RBM14, RBM14-RBM4, RBM27, RBM33, RC3H1, RC3H2, RCC2, RCN3, RDH10, REEP3, REPS2, REST, RETREG3, RFX3, RFX7, RICTOR, RIF1,
RIMS1, RIN2, RIN3, RIPOR1, RIPOR2, RLF, RLIM, RNF141, RNF144A, RNF169, RNFT2, ROBO1, ROCK1, RORA, RPGRIP1L, RPS6KA6, RRP1B, RSF1, RTKN2, RTN3, SACS, SALL2, SBF2, SBK1, SBNO1,
SCAF11, SCAI, SCAMP1, SCML2, SEC16A, SEC24B, SEL1L, SELENOI, SEMA3G, SEMA6C, SENP5, SENP7, SERINC5, SERPINE2, SESN3, SETD7, SETX, SF3A1, SF3B1, SGMS1, SGO1, SHANK2, SHF, SHROOM2, SIM2,
SIPA1L3, SIX4, SKIL, SLC12A2, SLC16A7, SLC19A2, SLC1A1, SLC1A5, SLC22A10, SLC22A25, SLC22A9, SLC24A1, SLC26A2, SLC2A13, SLC30A4, SLC35F5, SLC36A4, SLC37A3, SLC38A1, SLC38A2, SLC5A3, SLC6A17, SLC6A8, SLC7A1, SLC7A11,
SLC7A5, SLC9A6, SLX4IP, SMAD2, SMAD5, SMC3, SNAP23, SNN, SNRNP48, SNX27, SOBP, SOCS4, SON, SOS1, SOX4, SOX6, SP1, SPAG5, SPATA6, SPC25, SPEN, SPIN4, SPOCK1, SPOPL, SPRED1,
SPRED2, SPTB, SPTLC2, SRCAP, SREK1, SRFBP1, SSR1, SSR3, SSRP1, SSX2IP, ST13, ST13P4, ST13P5, ST7, ST8SIA4, STAB1, STEAP2, STK3, STK38L, STMN1, STRN, STXBP4, SUSD6, SUV39H2, SYT11,
SZT2, TAB3, TACC3, TAFA2, TANC1, TAOK1, TBC1D16, TBC1D4, TBL1X, TBL1Y, TCF19, TCF7L2, TCTN1, TCTN2, TDRD1, TET2, TET3, TFF3, TGFB1, TGIF2, THADA, THOC5, THSD7A, TIA1, TK1,
TLE3, TLL1, TLN1, TMCC2, TMED10, TMEM106B, TMEM123, TMEM167A, TMEM170B, TMEM176B, TMEM181, TMEM212, TMEM33, TMEM38B, TMPO, TMTC4, TNFRSF11B, TNFRSF19, TNKS, TNKS2, TNRC6B, TOGARAM1, TOP2A, TOPBP1, TOX3,
TP53BP1, TP53INP1, TPP2, TPPP, TPX2, TRAPPC10, TRIM13, TRIM23, TRIM59, TRIM68, TRIO, TRIP10, TRIP11, TRIP12, TRIQK, TRPS1, TRRAP, TSNAX, TTC3, TTC33, TTYH2, TTYH3, TUBA1B, TULP4, U2AF2,
UBA6, UBE2C, UBE2K, UBE4A, UBE4B, UBR3, UBR4, UBR5, UBXN7, UGGT1, UGT2B10, UGT2B11, UGT2B15, UGT2B17, UGT2B28, UGT2B4, UGT2B7, UHRF1, UHRF2, USF3, USP10, USP15, USP34, USP37, USP45,
USP54, USP6NL, USP9X, UTP14A, UTP14C, VASH2, VCPIP1, VEZF1, VPS13A, VPS13B, VPS13C, VPS13D, VPS53, VSTM2L, VWA2, VWF, WASF2, WASF3, WASHC5, WDFY3, WDHD1, WIPF2, WNK2, WNT5A, WWP2,
XBP1, XPNPEP3, YEATS2, YLPM1, YOD1, YTHDF3, YWHAE, ZBBX, ZBTB20, ZBTB37, ZBTB38, ZBTB39, ZBTB40, ZBTB41, ZBTB44, ZBTB6, ZBTB8A, ZC3H13, ZC3H6, ZCCHC12, ZCCHC18, ZDBF2, ZDHHC17, ZFHX2, ZFHX3,
ZFP1, ZFX, ZIC2, ZIC5, ZKSCAN1, ZKSCAN7, ZMPSTE24, ZMYND10, ZMYND8, ZNF106, ZNF117, ZNF148, ZNF160, ZNF217, ZNF236, ZNF250, ZNF260, ZNF267, ZNF277, ZNF286A, ZNF286B, ZNF318, ZNF347, ZNF429, ZNF445,
ZNF462, ZNF490, ZNF516, ZNF518B, ZNF557, ZNF558, ZNF585A, ZNF585B, ZNF595, ZNF608, ZNF609, ZNF618, ZNF623, ZNF638, ZNF652, ZNF665, ZNF708, ZNF709, ZNF716, ZNF718, ZNF726, ZNF728, ZNF732, ZNF780A, ZNF780B,
ZNF827, ZNF836, ZNF841, ZNF852, ZNF880, ZNF90, ZP1, ZSCAN2, ZSCAN22, ZYG11B

Gene set: PMC4872073-supp Gkv1528 nar-02930-x-2015-File004.xlsx-Table S2C-CREB1 FoxA1 Target Genes CREB1
Study: PMC4872073
